Organism: Homo sapiens
Source: Harmonizome dataset CTD Gene-Disease Associations
Set type: disease
Association: gene-disease associations by manual literature curation
Measurement: association by literature curation

Genes (15):
- YWHAQ (tyrosine 3-monooxygenase/tryptophan 5-monooxygenase activation protein theta)
- CCL3 (C-C motif chemokine ligand 3)
- TIMP1 (TIMP metallopeptidase inhibitor 1)
- GSTM1 (glutathione S-transferase mu 1)
- SAA1 (serum amyloid A1)
- IL2 (interleukin 2)
- ISG15 (ISG15 ubiquitin like modifier)
- IL4 (interleukin 4)
- CFB (complement factor B)
- IL10 (interleukin 10)
- CXCL5 (C-X-C motif chemokine ligand 5)
- CCR2 (C-C motif chemokine receptor 2)
- ARG2 (arginase 2)
- IFRD1 (interferon related developmental regulator 1)
- PRDX6 (peroxiredoxin 6)

Gene set: Immunoproliferative Disorders
Link: http://ctdbase.org/detail.go?type=disease&acc=MESH:D007160
